# spinal cord oligodendrocyte cell differentiation

Organism: Mus musculus
Source: Gene Ontology annotations
Aspect: biological process
Evidence codes: IGI genetic interaction; IMP mutant phenotype

The process in which neuroepithelial cells in the neural tube acquire specialized structural and/or functional features of oligodendrocytes. Oligodendrocytes are non-neuronal cells. The primary function of oligodendrocytes is the myelination of nerve axons in the central nervous system. Differentiation includes the processes involved in commitment of a cell to a specific fate.

Genes annotated directly (5):
- Ascl1 (achaete-scute family bHLH transcription factor 1): acts upstream of or within, IGI with Olig2 (occurs in spinal cord) PMID:18287202; IGI with Nkx2-2 (occurs in spinal cord) PMID:18287202
- Nkx2-2 (NK2 homeobox 2): acts upstream of or within, IMP (occurs in spinal cord; results in acquisition of features of oligodendrocyte) PMID:11526078; IGI with Ascl1 (occurs in spinal cord) PMID:18287202
- Olig2 (oligodendrocyte transcription factor 2): acts upstream of or within, IGI with Ascl1 (occurs in spinal cord) PMID:18287202
- Sox13 (SRY (sex determining region Y)-box 13): involved in, IGI with Sox6 PMID:26525805
- Sox6 (SRY (sex determining region Y)-box 6): involved in, IMP PMID:26525805

Identifier: GO:0021529
Parent terms: is a cell differentiation in spinal cord; is a oligodendrocyte differentiation
Child terms with annotated genes: spinal cord oligodendrocyte cell fate specification (3)
